Organism: Drosophila melanogaster
Source: Alliance of Genome Resources disease annotations
Evidence codes: IEA electronic annotation

Associated genes (1):
- Vkor (Vitamin-K epoxide reductase): implicated via orthology, IEA based on Vkorc1 (Rno)

Disease: warfarin sensitivity
An inherited metabolic disorder that is characterized by a low tolerance for the drug warfarin.
Identifier: DOID:0080666
Synonyms: coumarin sensitivity
Parent terms: is a autosomal dominant disease; is a inherited metabolic disorder
